Organism: Macaca mulatta
Source: Gene Ontology annotations
Aspect: molecular function
Evidence codes: IEA electronic annotation

Genes annotated directly: enables, IEA (9):
- SAV1 (salvador family WW domain containing protein 1)
- STK3 (serine/threonine kinase 3)
- ZNF143 (zinc finger protein 143)
- NSD3 (nuclear receptor binding SET domain protein 3)
- JMJD6 (jumonji domain containing 6, arginine demethylase and lysine hydroxylase)
- HIF1A (hypoxia inducible factor 1 subunit alpha)
- BICRA (BRD4 interacting chromatin remodeling complex associated protein)
- NOTCH1 (notch receptor 1)
- DDIT3 (DNA damage inducible transcript 3)

GO term: transcription regulator activator activity
A molecular function regulator that increases the activity of a transcription regulator via direct binding and/or post-translational modification.
Identifier: GO:0140537
Parent terms: is a molecular function activator activity
